# mmu04670 Leukocyte transendothelial migration

Organism: Mus musculus
Source: miEAA, miRWalk Pathways mature

microRNAs (46):
- mmu-let-7b-5p
- mmu-miR-106b-5p
- mmu-miR-124-3p
- mmu-miR-126a-3p
- mmu-mir-132
- mmu-miR-132-3p
- mmu-miR-133a-3p
- mmu-miR-133a-5p
- mmu-miR-136-5p
- mmu-miR-140-5p
- mmu-miR-141-3p
- mmu-miR-148a-3p
- mmu-miR-149-5p
- mmu-miR-150-5p
- mmu-miR-155-5p
- mmu-miR-15a-5p
- mmu-miR-17-5p
- mmu-miR-181a-5p
- mmu-miR-190a-5p
- mmu-miR-19b-3p
- mmu-miR-1a-3p
- mmu-miR-200a-3p
- mmu-miR-200b-3p
- mmu-miR-200c-3p
- mmu-miR-204-5p
- mmu-miR-20a-5p
- mmu-miR-212-3p
- mmu-miR-223-3p
- mmu-miR-26a-5p
- mmu-miR-27b-3p
- mmu-miR-297a-5p
- mmu-mir-29a
- mmu-miR-301b-3p
- mmu-miR-30e-5p
- mmu-miR-320-3p
- mmu-miR-324-3p
- mmu-miR-340-5p
- mmu-miR-34a-5p
- mmu-miR-34b-5p
- mmu-miR-362-5p
- mmu-miR-425-5p
- mmu-miR-451a
- mmu-miR-511-3p
- mmu-miR-541-5p
- mmu-miR-758-3p
- mmu-miR-9-5p
